# DNA replication initiation

Organism: Sus scrofa
Source: Gene Ontology annotations
Aspect: biological process
Evidence codes: IBA biological aspect of ancestor; IEA electronic annotation

The process in which DNA-dependent DNA replication is started; it begins when specific sequences, known as origins of replication, are recognized and bound by the origin recognition complex, followed by DNA unwinding.

Genes annotated directly (1):
- TOPBP1 (DNA topoisomerase II binding protein 1): involved in, IBA

Genes annotated directly: involved in, IEA; IBA (5):
- CDC45 (cell division cycle 45)
- CDC6 (cell division cycle 6)
- MCM10 (minichromosome maintenance 10 replication initiation factor)
- MCM5 (minichromosome maintenance complex component 5)
- MCM7 (minichromosome maintenance complex component 7)

Genes annotated directly: involved in, IEA (6):
- MCM6 (minichromosome maintenance complex component 6)
- POLA1 (DNA polymerase alpha 1, catalytic subunit)
- MCM2 (minichromosome maintenance complex component 2)
- PRIM1 (DNA primase subunit 1)
- MCM3 (minichromosome maintenance complex component 3)
- MCM4 (minichromosome maintenance complex component 4)

Genes annotated directly: involved in, IBA; IEA (8):
- ORC5 (origin recognition complex subunit 5)
- ORC6 (origin recognition complex subunit 6)
- ORC3 (origin recognition complex subunit 3)
- PRIM2 (DNA primase subunit 2)
- POLA2 (DNA polymerase alpha 2, accessory subunit)
- ORC2 (origin recognition complex subunit 2)
- ORC1 (origin recognition complex subunit 1)
- ORC4 (origin recognition complex subunit 4)

Further genes annotated to more specific terms (1):
CDT1

Identifier: GO:0006270
Synonyms: DNA-dependent DNA replication initiation
Parent terms: is a DNA metabolic process; part of DNA-templated DNA replication
Child terms with annotated genes: cell cycle DNA replication initiation (3)
